Organism: Rattus norvegicus
Source: Gene Ontology annotations
Aspect: biological process
Evidence codes: IEP expression pattern

Genes annotated directly (5):
- Alad (aminolevulinate dehydratase): involved in, IEP PMID:925603
- Fech (ferrochelatase): involved in, IEP PMID:4040350
- Alb (albumin): involved in, IEP PMID:19425235
- Uros (uroporphyrinogen III synthase): involved in, IEP PMID:925603
- Alas1 (5'-aminolevulinate synthase 1): involved in, IEP PMID:925603

GO term: response to platinum ion
Any process that results in a change in state or activity of a cell or an organism (in terms of movement, secretion, enzyme production, gene expression, etc.) as a result of a platinum stimulus.
Identifier: GO:0070541
Synonyms: response to platinum
Parent terms: is a response to metal ion
